# ceramide floppase activity

Organism: Mus musculus
Source: Gene Ontology annotations
Aspect: molecular function
Evidence codes: IDA direct assay; ISO sequence orthology

Catalysis of the movement of ceramide from the cytosolic to the exoplasmic leaflet of a membrane, using energy from the hydrolysis of ATP.

Genes annotated directly (3):
- Abca2 (ATP-binding cassette, sub-family A member 2): enables, ISO
- Abcb1b (ATP-binding cassette, sub-family B member 1B): enables, ISO
- Abcb1a (ATP-binding cassette, sub-family B member 1A): enables, IDA (part of ceramide translocation) PMID:8898203; ISO

Identifier: GO:0099038
Synonyms: ceramide floppase activity (cytosolic to exoplasmic leaflet)
Parent terms: is a sphingolipid floppase activity
